Organism: Homo sapiens
Source: Enrichr library Rummagene signatures
Set type: gene sets mined from supplementary tables of open-access papers
Resource: https://rummagene.com/

Labelled up (10):
RPS19, RPL18A, RPS16, EIF4H, TUBA1A, CCT7, CCT8, RPS2, RPS18, CCT4

Gene set: PMC8375304-Table 5.XLSX-Reactome up-regulated-Unnamed 20
Study: PMC8375304
